HNK-1 sulfotransferase activity
Rattus norvegicus, Gene Ontology annotations

Catalysis of the synthesis of the HKK-1 carbohydrate epitope; adds a sulfate group to a precursor, GlcA-beta-(1->3)-Gal-beta-(1->4)-GlcNAc-beta-(1->R), forming sulfo-3GlcA-beta-(1->3)-Gal-beta-(1->4)-GlcNAc-beta-(1->R).

Identifier: GO:0016232
Synonyms: HNK-1 sulphotransferase activity
Parent terms: is a sulfotransferase activity
Aspect: molecular function
Evidence codes: IDA direct assay

Genes annotated directly (1):
- Chst10 (carbohydrate sulfotransferase 10): enables, IDA PMID:9368071
